meiotic sister chromatid segregation variant
Caenorhabditis elegans, WormBase phenotype annotations

Variations in the process by which sister chromatids, identical chromosomes resulting from DNA replication, are physically separated during the meiotic cell cycle, compared to control.

Identifier: WBPhenotype:0001898
Parent terms: is a meiotic chromosome segregation variant

Genes whose perturbation gives this phenotype (6):
- htp-1 (HORMA domain-containing protein): (RNAi) WBPaper00034684
- scc-2 (Nipped-B-like protein scc-2): (RNAi) WBPaper00040110
- htp-3 (HORMA domain-containing protein): (RNAi) WBPaper00034684
- rec-8 (Meiotic recombination protein rec-8): (RNAi) WBPaper00034684
- rad-51 (DNA repair protein RAD51 homolog): (RNAi) WBPaper00003358
- coh-3 (Rad21/Rec8-like protein C-terminal eukaryotic domain-containing protein): (RNAi) WBPaper00034684
